# positive regulation of transcription of Notch receptor target

Organism: Xenopus laevis
Source: Gene Ontology annotations
Aspect: biological process
Evidence codes: IEA electronic annotation; ISS sequence or structural similarity

The activation of transcription of specific genes as a result of Notch signaling, mediated by the Notch intracellular domain.

Genes annotated directly (1):
- rbpj.S (recombination signal binding protein for immunoglobulin kappa J region S homeolog): acts upstream of or within, ISS; IEA

Genes annotated directly: acts upstream of or within, IEA (5):
maml3.S, maml1.L, rbpj.L, maml2.L, maml2.S

Identifier: GO:0007221
Parent terms: is a positive regulation of transcription by RNA polymerase II; part of Notch signaling pathway
